Gene set: ion channel activity (GO:0005216)
Species: Caenorhabditis elegans
Database: WormEnrichr library GO Molecular Function GeneRIF
Set type: genes linked to the term through PubMed papers that mention both

Genes (21):
apx-1, clc-1, cmk-1, crh-1, dnj-17, dop-3, dop-4, egl-19, glr-1, grk-2, kin-1, lgc-35, lgc-46, nca-2, npr-9, ocr-4, rho-1, shn-1, slo-2, twk-7, unc-8
